# ureter interstitium

Organism: Mus musculus
Source: Alliance of Genome Resources curated wild-type expression
Aspect: anatomical structure

Genes expressed here (1):
- Postn (periostin, osteoblast specific factor): (TS28, immunohistochemistry) PMID:25389758

Identifier: EMAPA:35895
Parent terms: part of ureter
